# Transferrin

Organism: Homo sapiens
Source: Harmonizome dataset dbGAP Gene-Trait Associations
Set type: trait
Association: gene-trait associations curated from genetic association studies
Measurement: genetic association by data aggregation from genome-wide association and other genetic association studies

Genes (11):
TF, HFE, SRPRB, TMPRSS6, BTN1A1, CARMIL1, SLC17A1, KLHL13, LUZP2, INHCAP, GHR
